microRNA set: WIPF2
Species: Homo sapiens
Database: miEAA, miRTarBase mature

microRNAs (115):
hsa-miR-106a-5p, hsa-miR-106b-5p, hsa-miR-122b-5p, hsa-miR-1245a, hsa-miR-1253, hsa-miR-1276, hsa-miR-129-5p, hsa-miR-1301-3p, hsa-miR-130a-3p, hsa-miR-130b-3p, hsa-miR-143-5p, hsa-miR-17-5p, hsa-miR-1976, hsa-miR-203a-5p, hsa-miR-20a-5p, hsa-miR-20b-5p, hsa-miR-2115-3p, hsa-miR-218-5p, hsa-miR-2278, hsa-miR-301a-3p, hsa-miR-301b-3p, hsa-miR-302c-3p, hsa-miR-3121-5p, hsa-miR-3125, hsa-miR-3161,
hsa-miR-3163, hsa-miR-3184-5p, hsa-miR-361-5p, hsa-miR-3613-3p, hsa-miR-3619-3p, hsa-miR-3666, hsa-miR-3667-3p, hsa-miR-3690, hsa-miR-371a-5p, hsa-miR-371b-5p, hsa-miR-372-5p, hsa-miR-373-5p, hsa-miR-378j, hsa-miR-383-3p, hsa-miR-3916, hsa-miR-3919, hsa-miR-423-5p, hsa-miR-4254, hsa-miR-4267, hsa-miR-4276, hsa-miR-4279, hsa-miR-4295, hsa-miR-4320, hsa-miR-4323, hsa-miR-4421,
hsa-miR-4448, hsa-miR-4473, hsa-miR-449c-3p, hsa-miR-450a-5p, hsa-miR-454-3p, hsa-miR-4668-5p, hsa-miR-4671-3p, hsa-miR-4688, hsa-miR-4689, hsa-miR-4710, hsa-miR-4722-3p, hsa-miR-4758-3p, hsa-miR-4766-5p, hsa-miR-4793-5p, hsa-miR-498-5p, hsa-miR-5047, hsa-miR-512-3p, hsa-miR-5190, hsa-miR-5197-3p, hsa-miR-519a-3p, hsa-miR-519b-3p, hsa-miR-519c-3p, hsa-miR-519d-3p, hsa-miR-520f-3p, hsa-miR-526b-3p,
hsa-miR-5581-3p, hsa-miR-5692a, hsa-miR-5693, hsa-miR-5699-3p, hsa-miR-580-3p, hsa-miR-599, hsa-miR-6077, hsa-miR-6134, hsa-miR-616-5p, hsa-miR-6499-3p, hsa-miR-6727-3p, hsa-miR-6734-3p, hsa-miR-6736-3p, hsa-miR-6743-5p, hsa-miR-6747-3p, hsa-miR-6748-3p, hsa-miR-6770-5p, hsa-miR-6778-3p, hsa-miR-6796-3p, hsa-miR-6816-3p, hsa-miR-6821-5p, hsa-miR-6839-5p, hsa-miR-6858-3p, hsa-miR-6858-5p, hsa-miR-6859-5p,
hsa-miR-7109-3p, hsa-miR-7156-3p, hsa-miR-7160-5p, hsa-miR-7162-3p, hsa-miR-766-5p, hsa-miR-7854-3p, hsa-miR-7977, hsa-miR-8062, hsa-miR-8079, hsa-miR-8080, hsa-miR-8086, hsa-miR-92a-3p, hsa-miR-93-5p, hsa-miR-99a-3p, hsa-miR-99b-3p
